Gene list: regulation of response to DNA damage stimulus (GO:2001020)
Species: Saccharomyces cerevisiae
Database: YeastEnrichr library GO Biological Process 2018
Set type: genes annotated to a Gene Ontology biological process

Genes (9):
CMR1 CYC8 HST4 MGS1 NSE4 RPN4 RTT107 SLX4 TUP1
